microRNA: hsa-miR-4286
Species: Homo sapiens
Database: DIANA-TarBase v9

Targets supported by CLASH (1):
PDCD11

Targets supported by Chimeric fragments (2):
EEF2, SAP18

Targets supported by HITS-CLIP (17):
- APLNR (apelin receptor)
- BICC1 (BicC family RNA binding protein 1)
- COL5A2 (collagen type V alpha 2 chain)
- CSRNP3 (cysteine and serine rich nuclear protein 3)
- KAT14 (lysine acetyltransferase 14)
- LRRC4 (leucine rich repeat containing 4)
- MTOR (mechanistic target of rapamycin kinase)
- NDUFA12 (NADH:ubiquinone oxidoreductase subunit A12)
- PCNX1 (pecanex 1)
- PET117 (PET117 cytochrome c oxidase chaperone)
- PSMD2 (proteasome 26S subunit ubiquitin receptor, non-ATPase 2)
- RARB (retinoic acid receptor beta)
- SEPTIN9 (septin 9)
- SPTAN1 (spectrin alpha, non-erythrocytic 1)
- SYBU (syntabulin)
- TUBB4B (tubulin beta 4B class IVb)
- ZNF827 (zinc finger protein 827)

Targets supported by PAR-CLIP (40):
- PRDX1 (peroxiredoxin 1)
- XPO1 (exportin 1)
- KMT2D (lysine methyltransferase 2D)
- PTEN (phosphatase and tensin homolog)
- CCT5 (chaperonin containing TCP1 subunit 5)
- TAOK1 (TAO kinase 1)
- PALM2AKAP2 (PALM2 and AKAP2 fusion)
- BICRAL (BICRA like chromatin remodeling complex associated protein)
- YARS1 (tyrosyl-tRNA synthetase 1)
- CPSF6 (cleavage and polyadenylation specific factor 6)
- EZR (ezrin)
- HBP1 (HMG-box transcription factor 1)
- CTDSPL2 (CTD small phosphatase like 2)
- TWF1 (twinfilin actin binding protein 1)
- LRCH1 (leucine rich repeats and calponin homology domain containing 1)
- RRN3 (RNA polymerase I transcription factor RRN3)
- ISOC1 (isochorismatase domain containing 1)
- SLC25A3 (solute carrier family 25 member 3)
- PPP4R3A (protein phosphatase 4 regulatory subunit 3A)
- PPP1CC (protein phosphatase 1 catalytic subunit gamma)
- TLN1 (talin 1)
- COPS7A (COP9 signalosome subunit 7A)
- SLC71A1 (solute carrier family 71 member 1)
- PFN1 (profilin 1)
- BCL2L12 (BCL2 like 12)
- MARCHF6 (membrane associated ring-CH-type finger 6)
- NUP37 (nucleoporin 37)
- HNRNPA2B1 (heterogeneous nuclear ribonucleoprotein A2/B1)
- QTRT2 (queuine tRNA-ribosyltransferase accessory subunit 2)
- PIP4P1 (phosphatidylinositol-4,5-bisphosphate 4-phosphatase 1)
- TLR4 (toll like receptor 4)
- GRB2 (growth factor receptor bound protein 2)
- PHLPP2 (PH domain and leucine rich repeat protein phosphatase 2)
- YBX1 (Y-box binding protein 1)
- MAP7D1 (MAP7 domain containing 1)
- CCND2 (cyclin D2)
- DTX3L (deltex E3 ubiquitin ligase 3L)
- STRN3 (striatin 3)
- RNF220 (ring finger protein 220)
- MACROH2A1 (macroH2A.1 histone)
